Organism: Homo sapiens
Source: Harmonizome dataset HPO Gene-Disease Associations
Set type: phenotype
Association: gene-phenotype associations by mapping disease genes to disease phenotypes
Measurement: association by data aggregation

Genes (1367):
GPSM2, NSMF, RFC2, BCL6, EIF2AK3, ZEB2, MTRFR, ACOX1, ANK1, AVP, LIMK1, LETM1, DCHS1, OFD1, DPM2, MMACHC, CYBA, TTBK2, DNMT1, KCNC3, RBM28, LHX3, TCF3, OPHN1, LCA5,
MT-TE, DYNC2H1, BRCA2, MCCC2, KLLN, FGFR1, GPC3, RNF216, YARS2, KAT6B, BMS1, SLC35A2, HBA1, CALR, PDGFRB, GCLC, IDS, FGG, PC, DUSP6, AP4M1, ASS1, FEZF1, BBS4, SLC19A2,
HEXB, SLC39A4, WFS1, NCF1, ETFA, NDUFV2, TYR, TNFRSF11A, TRMT10A, TRAPPC11, SP110, STUB1, WASHC5, MID1, PIGV, TACO1, FLNB, TGM6, WRN, SEMA3E, MOCS2, ADK, TBC1D24, TMCO1, KIF1A,
ARX, KANK1, ACTA2, DLAT, SLC16A2, RECQL4, WAS, ERBB2, PITX2, RAD21, MUC1, LZTFL1, GBE1, ACTB, BMPER, CAV1, UGT1A1, PRKAR1A, IL12RB2, GATA6, FANCI, PEX6, FANCB, PET100, SPATA7,
EXOSC3, PDCD10, CEP164, SLC20A2, MMADHC, TP63, MYH11, DDX11, RFX5, NME1, WDR81, RBBP8, CARD9, STAC3, TBC1D20, B9D1, VPS13A, GCH1, HYLS1, GAMT, HTRA1, POC1A, SMARCB1, VPS53, APOB,
SMAD4, ARSB, B4GALNT1, GSS, RAD51C, EFEMP2, GJC2, DPM1, CA8, TBC1D7, ALDH7A1, SNAI2, HCN1, CYP11A1, PAX2, NMNAT1, PTS, GNPTAB, CNBP, BCR, VARS2, CCT5, DHCR24, MMUT, PRNP,
ITGB3, ZBTB24, AAAS, ADA2, LHX1, SETX, LTC4S, PEX2, TGFBR1, SRPX2, PMP22, QARS, UPF3B, SLC25A1, NHP2, KRIT1, FNBP4, PRKAG2, CCDC88C, HLA-B, PAK3, HIC1, KNL1, ARHGAP31, HSD17B4,
FA2H, PNKP, ARL13B, NDUFS8, POLR1C, BTD, SLC26A2, WDR62, BUB1B, DOK7, CST3, NR5A1, HFM1, TINF2, MED17, TERT, EIF2B2, RUNX1, PTCH2, ERCC5, EDA, COL11A1, ORC1, RB1, PSEN1,
SUCLG1, ELP4, ADGRV1, ADSL, EZH2, NAGA, SEMA5A, ERCC1, TCOF1, CEP57, PIGL, FMR1, TSEN34, ARID1A, SLC6A8, CACNB4, NDE1, CRBN, NBN, ACTG2, RMRP, ATR, FLNA, HBB, HDAC6,
GJA1, VHL, STAT4, BCS1L, BBS7, EEF2, FRAS1, RPS6KA3, CLCN7, SLC6A3, ZBTB20, ABHD5, TECPR2, TFG, SH2D1A, KIF5C, PHGDH, TARS2, SPTBN2, TLR4, SDHAF1, GLB1, LARP7, DYNC2I1, MT-TW,
SPG21, CEP41, MT-TF, BAP1, LRRK2, MT-ATP8, EIF2B1, SMC3, PAX8, BRIP1, PLP1, PGK1, WNT7A, PIGT, CPAP, RPIA, EXT2, HESX1, DBT, AP4E1, ATL1, FGFR2, SYNGAP1, SUOX, ERCC6,
TSC2, ETFB, COQ8A, TSEN2, SLC19A3, ELAC2, CFI, SH2B1, COG8, SEPSECS, GATA4, MTM1, CACNA1A, SERPINI1, ASNS, PHF6, ABAT, TACR3, PLG, DACT1, PHEX, CBS, D2HGDH, POLR3A, SLC52A3,
BBS2, MOCS1, GJB2, HDAC8, FLII, ATXN7, ZDHHC9, DHCR7, FOXC2, PRF1, ITPR1, POMT1, PRKN, TCTN1, CTNND2, PDYN, OPA3, CLN6, SNAP29, RELN, PROC, KCND3, UCHL1, PEX14, GNAO1,
MTFMT, SLC9A6, LYRM7, RIPK4, CCDC8, RUNX2, CTNS, PRKCG, SLC17A5, CREBBP, MC1R, TTI2, NIPBL, WNT3, RARS2, GJB1, JAM3, CTCF, GALNTL5, TSC1, SUCLA2, MESP2, RPGRIP1, CSF1R, USH1G,
SNCA, MYCN, CDT1, B3GLCT, BLNK, BBS1, ALDH3A2, POLR1D, CD79B, ARNT2, PRPS1, AIMP1, TBX4, PTF1A, COL4A2, PDHX, NCF2, NDUFAF1, IL2RG, STT3A, SIX3, PSAP, GATA1, LRP5, VCP,
ASL, CA2, CLIP2, TUFM, BTK, RNU4ATAC, GDF3, NOP56, SERAC1, CHRNA7, FN1, NOP10, AHDC1, CRB1, EIF2B5, TP53, CHRNA1, PEX26, COX20, SNX10, PSMC3IP, IDUA, COL2A1, SATB2, RNASET2,
LFNG, VSX1, FIG4, TBL2, SLC25A13, SLC25A19, CRPPA, FOXG1, FANCE, ATP2B3, DMPK, TNXB, ABCC8, TCF4, NDUFS6, EBP, COG4, FOXRED1, ARSA, CC2D2A, EIF2B3, COQ2, DDC, MT-ND4, BPNT2,
SPG11, ALG6, CTLA4, AP4S1, GALC, MTRR, ELOVL4, SEMA3A, PUF60, SDHA, NUBPL, ALG1, PROP1, CDKL5, VPS33B, ATN1, ACE, HDAC4, ADAR, MTTP, CEP152, SCNN1B, MPV17, ITGA2B, PTCH1,
NSUN2, RTTN, SALL4, RBPJ, RNASEH2C, TUBB3, FAM20C, RAI1, DPYD, STXBP1, CHEK2, LEPR, NFIX, PLA2G6, KCNJ13, RNASEH2A, IL12B, CILK1, TYMP, PCK1, IRF6, MYH7, FGF8, ERCC8, KCNJ2,
RAD50, TGIF1, VANGL1, PROK2, PCDH15, KIFBP, CD79A, SOX10, CEP63, UBE3B, BLM, SC5D, B3GALNT2, AMER1, TTC8, DOLK, ZNF335, GFAP, TGFB2, KCNJ10, TMEM231, UQCRQ, SIX6, APOE, MRE11,
HES7, MIR17HG, BMP4, TBX19, FASTKD2, SSTR5, RAB3GAP2, ZC4H2, ZNF592, PGAP2, TNFSF11, FOS, NAA10, OCRL, NIPA1, TRIM32, VRK1, SHOC2, ORC6, RTEL1, ERCC3, BBS5, INSR, SLC12A6, AMACR,
MLX, GUCY2D, MSX2, TBX3, TRAPPC9, KCNT1, TUBB2B, RFXANK, MLC1, PEX12, GNAS, CAMTA1, PAX3, PIGA, EPG5, SOX2, HCCS, PMS2, FGF17, SMN1, OTX2, WDR35, PGAP3, PTH, KISS1R,
MYO5A, MATR3, PDZD7, CHL1, CLN5, LRAT, ANO10, EDNRB, BUB3, MAT1A, DARS1, TBX1, AUH, C9orf72, MT-TQ, SLC2A3, NT5C2, KIF2A, NEXMIF, FBN1, MSH6, SCN1A, RNF213, PEX13, ACADS,
RAB27A, GDF1, OSTM1, HARS2, STAMBP, MCOLN1, ERCC6L2, NDUFS2, ALG13, CHST14, IKBKG, GAN, PMM2, PIK3CA, SHH, GLI3, LHX4, ACVRL1, GMPPB, TUBA8, NDUFA9, ABCD1, GOSR2, LINS1, MT-TH,
XPA, SOD1, SURF1, JAK3, B3GAT3, AGT, PANK2, FREM2, CYFIP1, PDGFB, NCF4, CASR, TAT, ABHD12, PEX11B, PGM3, IER3IP1, QDPR, KIF1B, DYRK1B, PRICKLE2, SLCO2A1, SKI, FANCA, ASPNAT,
HIRA, TCIRG1, SUMF1, SRD5A3, COX7B, OBSL1, FANCD2, SOX9, GFM1, IBA57, LYST, CYP26B1, MGP, EOGT, CHCHD10, EDA2R, PDP1, HLA-DPB1, CDKN2A, EPOR, CDC6, NIN, IFT172, RPS19, HSPD1,
LMX1B, ZBTB16, MRPS22, CCDC22, LRP2, PRDM16, PEX5, NDUFS1, USB1, DPYS, TNNI3, HCFC1, SETBP1, GATA2, EARS2, IQCB1, JAG1, MPL, BDNF, TTPA, HSPG2, SLX4, GABRD, LARGE1, LAMA2,
PTEN, PUS1, MTHFR, MPDZ, STAT5B, SLC52A2, DPAGT1, ATP7A, PCCB, NPC2, DDHD2, CLPP, SOX11, DLD, FUCA1, FTO, SDHB, PEX7, FREM1, RAB40AL, NDUFB3, NOTCH1, HNF1B, PORCN, C5,
OTC, ZIC3, WDPCP, FOLR1, KDM6A, BAZ1B, MAP2K2, NDUFA10, COX14, POU1F1, TBP, B9D2, TUBG1, VLDLR, WDR45, ACAD9, UBE3A, MIPOL1, MEF2C, SYT14, WNT1, HRAS, TTC19, IFT27, ASPA,
FANCM, ABCC6, ANOS1, TWNK, ERLIN2, CHRND, NDUFA12, ASXL1, IGF1, GCSH, EFNB1, BBS9, TBX6, EYA1, GDNF, DYM, NDUFAF6, FLRT3, FKTN, PROKR2, KCNAB2, HIBCH, DDX59, NPC1, MT-CO2,
TMEM237, AARS2, IGHMBP2, C8B, POLG, RAB3GAP1, ARSL, DDR2, CRX, HS6ST1, SCARB2, SLC33A1, IFT80, OCLN, ZBTB18, VAMP1, PAX6, RAG1, DPP6, TUBA1A, LIG4, CLP1, COL4A1, FAT4, SLC25A15,
DLL3, EFTUD2, IL23R, LHCGR, PEX1, L1CAM, UBQLN2, SDHC, GAD1, TRH, TGFBR2, CEP290, BRAF, ATRX, MT-ND6, PTPN11, FANCC, NF2, SCN8A, AP4B1, FGA, IMPDH1, COX6B1, RET, CHMP2B,
TCN2, CD96, HTT, USH2A, TPK1, GDAP1, TRPV4, COG1, PRICKLE1, SCO2, MAN2B1, VANGL2, PRKRA, ATP1A3, AKT1, ENG, SAMHD1, SUFU, SNRPN, COA5, NSD1, SCNN1G, PLOD3, PDE8B, ERF,
NDP, GDF2, MT-CO1, CHMP1A, TDP1, STS, FAM111A, TSFM, COX10, NDUFAF3, SPAST, MCCC1, HMGB3, POMC, SIM1, TULP1, RUBCN, NDUFS4, SLC6A19, MEN1, PRX, EPHX1, ETHE1, NEU1, CIB2,
C8A, CNTN4, GPI, NHEJ1, ACY1, MEIS2, PHOX2B, EIF2B4, STT3B, DNMT3B, HBA2, HYCC1, GLDC, LBR, ALS2, PNP, DNAJC5, MARS2, CYP2U1, PEX10, INPP5E, FOXC1, GBA2, CPT2, CSTB,
SLC29A3, C2CD3, PHC1, ATXN10, PHYH, CYP7B1, LRRC8A, IGHM, CDR3, F10, CPS1, MYH3, SMAD3, ASCL1, BMP2, NRAS, ANKRD11, REN, TAF2, TTR, GAA, L2HGDH, TREX1, TSHR, XPNPEP3,
IFT140, CTNNB1, IGBP1, WT1, TCTN2, B3GALT6, TNFRSF13B, KCNQ1OT1, B3GNT1, STIM1, MLH1, DKC1, NF1, CTSD, GJB6, COMT, ATXN8OS, ACO2, LMNB1, MT-TK, ARFGEF2, ABCD4, POMT2, HOXA1, ZNF423,
MASP1, HHAT, NOD2, NDUFAF4, DNASE1L3, ATXN3, NDUFAF5, COX15, RBM8A, CYP27A1, CIITA, BSCL2, BUB1, MGAT2, JAK2, ELN, GHRHR, MLYCD, NALCN, ACADSB, AP1S2, USH1C, PQBP1, KIF11, DNAJC19,
CCBE1, CLN8, PDE6D, KCTD7, ESCO2, GNAQ, CP, ALX3, MT-TL1, AMT, ERCC2, CRH, IGLL1, NDUFAF2, KANSL1, HMGA2, TBCE, TFAP2A, LEMD3, CTSC, THPO, VPS13B, DNA2, PTPN22, HUWE1,
NDN, NDUFS3, RAF1, ROGDI, RD3, WWOX, NPHP1, TUBB, NPHP3, ACTG1, MTR, DNM1L, F7, IGF1R, GJB4, RNF168, APTX, NDUFS7, KIT, IVD, CHUK, TRIM37, ADAT3, PNPO, LRPPRC,
PEX3, EMX2, KMT2D, TMEM67, PGAP1, CDH23, SLC25A22, HPGD, ARVCF, FANCF, DARS2, FANCL, TERC, HLA-DRB1, PEX16, PIK3R5, NDUFB9, GTF2IRD1, AR, COMP, DCAF17, BBS10, OGDH, BCKDHA, PCNT,
ATP1A2, GBA1, CSPP1, CHKB, SPG7, GP1BB, FUS, IL17RD, MT-ND1, FOXP2, WIPF1, MAPT, ARMC5, PAH, TBX2, FTL, POMK, FANCG, MT-CO3, DYRK1A, MT-TS1, ATCAY, ZFYVE26, ATP10A, KDM5C,
GALNS, RPE65, FGF14, SFXN4, CPLANE1, RRM2B, LAMB1, SMARCE1, BCAP31, RPGRIP1L, FLVCR2, EHMT1, SCP2, KIF1C, ETFDH, POMGNT2, ATP8A2, ASPM, PROS1, EMG1, TPP1, UFD1, PNPLA6, MKS1, TUBB2A,
NSD2, CDKN1C, ATPAF2, ASAH1, BCKDHB, CLCN2, CRKL, MAP2K1, SOX3, SLC35C1, TET2, MN1, RXYLT1, DGUOK, PTDSS1, SPTAN1, NDUFA11, H19, CCNQ, ALPL, COL18A1, TK2, GMPPA, GLA, ATM,
ATXN2, DICER1, COL3A1, AGPAT2, MRPS16, COG6, TSEN54, PIK3R2, C19orf12, ACADM, PRKCA, SLC46A1, GRM1, EVC2, POMGNT1, GTF2H5, IFIH1, TBX15, FUZ, GCM2, SH2B3, CTC1, ST3GAL5, GPX4, SCARF2,
SLC2A1, ZIC2, EIF4G1, MSH2, FXN, SPART, MYD88, VAPB, SDHD, PPP2R2B, RNASEH2B, VIPAS39, CLIC2, PYCR1, FGFR3, SPRY4, SMARCAL1, KCNA1, DOCK7, GRN, TUBB4A, AP3B1, POR, RAPSN, MCM4,
GLI2, AGGF1, CHN1, APC, SQSTM1, ALG3, AGA, CUL7, CDON, AHI1, MPC1, NDUFA1, CYB5R3, SPR, MBTPS2, ATXN8, DHFR, ECM1, TMEM165, AGTR1, AFG3L2, SLC2A10, NOTCH2, WRAP53, GLUL,
GUSB, LAMA1, ITM2B, ELOVL5, UROC1, PIGN, UBE2A, RAB18, DCX, MPLKIP, NELFA, BCOR, AIFM1, SMARCA2, UPB1, FBXL4, ABCB7, MECP2, TMEM216, SALL1, PSAT1, FOXL2, POLG2, NEK1, IGF2,
TUBGCP6, MEOX1, EVC, POLR3B, EGR2, FARS2, BRAT1, MT-ND5, RBM10, PRTN3, RAB23, THRB, CDKN1B, SLC1A3, RMND1, MOGS, DYNC2I2, KRAS, PPT1, NSDHL, NOTCH3, MNX1, CHD7, NDUFA2, CUL4B,
FGB, FH, KCNQ2, SACS, COQ9, PSMB8, SNX3, UBA1, OPA1, CASK, FSHR, CEP83, MPZ, PFN1, BBS12, ALMS1, ALDH1A3, OCA2, GCDH, CISD2, GUCY1A1, COG5, BCL2, TREM2, C4A,
MT-TS2, SMC1A, ATP6V0A2, YWHAE, SNIP1, ATXN1, ALX4, EP300, MGME1, FKRP, MAPK1, HEPACAM, DYNC1H1, ZSWIM6, RFXAP, BEAN1, KIF22, RANBP2, GH1, NKX2-1, ADGRG1, EXT1, SLC35A3, DOCK8, AIPL1,
EDN3, CEP135, GDF6, GNPAT, CDK5RAP2, GRIP1, LARS2, ORC4, MKKS, CLN3, FADD, PALB2, SCN5A, TRPS1, KIF7, HARS1, B4GALT1, SZT2, TMEM70, CCND2, C12orf57, MCPH1, MBD5, SECISBP2, G6PC3,
CHRNG, GTF2I, MVK, CCM2, MFSD8, ERCC4, PCNA, SHANK3, STIL, WHRN, GPC4, VTI1A, MYO7A, ATRIP, PDHA1, GJB3, PAFAH1B1, CTDP1, STAG3, UBR1, F13A1, TMEM138, AIRE, PCCA, TYROBP,
THOC6, DOCK6, CTSK, ANTXR1, HOXD13, WDR11, AKT3, NTNG1, PIEZO2, VAX1, PKD1, ALDH5A1, PIGO, RDH12, ARL6, IL10, MEFV, DIS3L2, CYBB, RAG2, APP, PIK3R1, SF3B4, NDUFV1, SMARCA4,
TCTN3, GLYCTK, SMOC1, SIL1, TH, MED12, PRRX1, CTSF, CD59, DNAI1, TIMM8A, AIP, BMP15, ARID1B, AMPD2, PEX19, LIAS

Set: morphological abnormality of the central nervous system
A structural abnormality of the central nervous system. (Human Phenotype Ontology, HP_0002011)
Link: http://compbio.charite.de/hpoweb/showterm?id=HP:0002011
